# response to amino acid

Organism: Escherichia coli K-12
Source: Gene Ontology annotations
Aspect: biological process
Evidence codes: IDA direct assay; IEP expression pattern

Any process that results in a change in state or activity of a cell or an organism (in terms of movement, secretion, enzyme production, gene expression, etc.) as a result of an amino acid stimulus. An amino acid is a carboxylic acids containing one or more amino groups.

Genes annotated directly (2):
- asnC (DNA-binding transcriptional dual regulator AsnC): acts upstream of or within, IDA PMID:2864330
- lysP (lysine:H(+) symporter): acts upstream of or within, IEP PMID:8808945

Further genes annotated to more specific terms (5):
cyuA, lrp, tar, tsr, yjeH

Identifier: GO:0043200
Synonyms: response to amino acid stimulus
Parent terms: is a response to acid chemical
Child terms with annotated genes: response to L-leucine (1); cellular response to amino acid stimulus (3); response to L-cysteine (1)
